Organism: Gallus gallus
Source: miRDB v6.0
Method: targets predicted by MirTarget, scored from 50 to 100; a score above 80 is most likely real

Predicted targets, score 80 to 90 (16):
ARF4, CACNA2D1, CLIC4, DAP, DDX5, ENTPD6, FHL1, GGNBP2, IFT70A, ITGA6, ME3, NAA20, PLA2R1, RNF38, YPEL2, ZBTB10

Predicted targets, score 90 to 100 (7):
- HBP1 (HMG-box transcription factor 1)
- KRT7 (keratin 7)
- MAP3K7 (mitogen-activated protein kinase kinase kinase 7)
- PHYHD1 (phytanoyl-CoA dioxygenase domain containing 1)
- PRKAG2 (protein kinase AMP-activated non-catalytic subunit gamma 2)
- RNF145 (ring finger protein 145)
- TOB1 (transducer of ERBB2, 1)

Transcript models since retired from RefSeq, score 80 or more (7):
- XM_015278475
- XM_015279572
- XM_015280086
- XM_015280480
- XM_015293897
- XM_015295295
- XM_015295296

microRNA: gga-miR-12294-3p
